Organism: Homo sapiens
Source: Probes & Drugs

Targets (10):
- HPGD (15-hydroxyprostaglandin dehydrogenase): biochemical pActivity 4.5
- CYP1A2 (cytochrome P450 family 1 subfamily A member 2): biochemical pActivity 4.5
- ALDH1A1 (aldehyde dehydrogenase 1 family member A1): biochemical pActivity 4.6
- HSD17B10 (hydroxysteroid 17-beta dehydrogenase 10): biochemical pActivity 4.6
- CYP2C19 (cytochrome P450 family 2 subfamily C member 19): biochemical pActivity 5.2
- PDE4B (phosphodiesterase 4B): biochemical pActivity 6.5
- LEF: biochemical pActivity 4.9
- KDM4E (lysine demethylase 4E): biochemical pActivity 4.5
- CYP2C9 (cytochrome P450 family 2 subfamily C member 9): biochemical pActivity 5.1
- CYP2D6 (cytochrome P450 family 2 subfamily D member 6 (gene/pseudogene)): biochemical pActivity 4.5

Compound: ICI 63197
